# immunodeficiency 31A

Organism: Danio rerio
Source: Alliance of Genome Resources disease annotations
Evidence codes: IEA electronic annotation

A primary immunodeficiency disease characterized by impaired response to IFNG but not to INFA or IFNB resulting in increased susceptibility to mycobacterial infection that has material basis in heterozygous mutation in the STAT1 gene on chromosome 2q32.2.

Associated genes (2):
- stat1a (signal transducer and activator of transcription 1a): implicated via orthology, IEA based on STAT1 (Hsa)
- stat1b (signal transducer and activator of transcription 1b): implicated via orthology, IEA based on STAT1 (Hsa)

Identifier: DOID:0111945
Synonyms: IMD31A; immunodeficiency 31A, mycobacteriosis, autosomal dominant; Mendelian susceptibility to mycobacterial diseases due to partial signal transducer and activator of transcription 1 deficiency; Mendelian susceptibility to mycobacterial diseases due to partial STAT1 deficiency; MSMD due to partial signal transducer and activator of transcription 1 deficiency; MSMD due to partial STAT1 deficiency
Parent terms: is a autosomal dominant disease; is a primary immunodeficiency disease
